microRNA set: methylation
Species: Homo sapiens
Database: miEAA, miRPathDB GO Biological process mature

microRNAs (14):
- hsa-miR-101-3p
- hsa-miR-155-5p
- hsa-miR-15a-5p
- hsa-miR-193b-3p
- hsa-miR-195-5p
- hsa-miR-196b-5p
- hsa-miR-212-3p
- hsa-miR-223-3p
- hsa-miR-26a-5p
- hsa-miR-29a-3p
- hsa-miR-29b-3p
- hsa-miR-29c-3p
- hsa-miR-484
- hsa-miR-92a-1-5p
